AATK (Homo sapiens): relations recorded in curated interaction databases

AATK interacts with ACAD11 (IntAct/BioGRID) [PMID 35384245]; ACTC1 (IntAct/BioGRID) [PMID 25852190]; ACTR10 (IntAct/BioGRID) [PMID 35384245]; ACTR1B (IntAct/BioGRID) [PMID 35384245]; AFG3L2 (IntAct/BioGRID) [PMID 35384245]; AFTPH (IntAct/BioGRID) [PMID 35384245]; AHNAK2 (IntAct/BioGRID) [PMID 35384245]; ANKFY1 (IntAct/BioGRID) [PMID 35384245]; AP1B1 (IntAct/BioGRID) [PMID 35384245]; AP2A1 (IntAct/BioGRID) [PMID 35384245]; AP2B1 (IntAct/BioGRID) [PMID 35384245]; AP2M1 (IntAct/BioGRID) [PMID 35384245]; AP3B1 (IntAct/BioGRID) [PMID 35384245]; APOB (IntAct/BioGRID) [PMID 35384245]; ARF4 (IntAct/BioGRID) [PMID 35384245]; ATAD3A (IntAct/BioGRID) [PMID 25852190, 35384245]; ATP6V1A (IntAct/BioGRID) [PMID 35384245]; ATP6V1B2 (BioGRID) [PMID 35384245]; BAZ1B (IntAct/BioGRID) [PMID 35384245]; BDKRB2 (IntAct/BioGRID) [PMID 28298427]; BTRC (IntAct/BioGRID) [PMID 35384245]; CALM1 (BioGRID) [PMID 35384245]; CALM2 (IntAct/BioGRID) [PMID 35384245]; CALM3 (BioGRID) [PMID 35384245]; CC2D1A (IntAct/BioGRID) [PMID 35384245].
AATK interacts with CCDC22 (IntAct/BioGRID) [PMID 35384245]; CDC14A (IntAct/BioGRID) [PMID 28065597]; CDC25B (IntAct/BioGRID) [PMID 28065597]; CDC37 (IntAct/BioGRID) [PMID 35384245]; CDK1 (IntAct/BioGRID) [PMID 35384245]; CDK5 (IntAct/BioGRID) [PMID 14521924]; CDK5R1 (IntAct/BioGRID) [PMID 14521924]; CNOT1 (IntAct/BioGRID) [PMID 35384245]; CNOT10 (IntAct/BioGRID) [PMID 35384245]; CNOT9 (IntAct/BioGRID) [PMID 35384245]; CNP (IntAct/BioGRID) [PMID 35384245]; CPNE3 (IntAct/BioGRID) [PMID 35384245]; CUL1 (IntAct/BioGRID) [PMID 35384245]; CYLD (IntAct/BioGRID) [PMID 35384245]; DCTN1 (IntAct/BioGRID) [PMID 35384245]; DCTN3 (IntAct/BioGRID) [PMID 35384245]; DCTN4 (IntAct/BioGRID) [PMID 35384245]; DCTN6 (IntAct/BioGRID) [PMID 35384245]; DDX27 (IntAct/BioGRID) [PMID 35384245]; DIP2A (IntAct/BioGRID) [PMID 35384245]; DNAJA1 (IntAct/BioGRID) [PMID 25852190]; DNAJA3 (IntAct/BioGRID) [PMID 25852190]; DPM1 (IntAct/BioGRID) [PMID 25852190]; DUSP1 (IntAct/BioGRID) [PMID 28065597]; DUSP14 (IntAct/BioGRID) [PMID 28065597].
AATK interacts with DUSP29 (IntAct/BioGRID) [PMID 28065597]; DUSP5 (IntAct/BioGRID) [PMID 28065597]; DUSP6 (IntAct/BioGRID) [PMID 28065597]; DUSP9 (IntAct/BioGRID) [PMID 28065597]; DYNC1H1 (IntAct/BioGRID) [PMID 35384245]; EGLN1 (IntAct/BioGRID) [PMID 35384245]; EHBP1 (IntAct/BioGRID) [PMID 35384245]; EIF2S1 (IntAct/BioGRID) [PMID 35384245]; ENAH (IntAct/BioGRID) [PMID 35384245]; EPHB6 (IntAct/BioGRID) [PMID 35384245]; EPS15 (IntAct/BioGRID) [PMID 35384245]; ERBB2 (IntAct/BioGRID) [PMID 31980649]; ETF1 (IntAct/BioGRID) [PMID 35384245]; EXOC4 (IntAct/BioGRID) [PMID 35384245]; EYA2 (IntAct/BioGRID) [PMID 28065597]; EYA4 (IntAct/BioGRID) [PMID 28065597]; FAM135A (IntAct/BioGRID) [PMID 35384245]; FAM91A1 (IntAct/BioGRID) [PMID 35384245]; FANCI (IntAct/BioGRID) [PMID 35384245]; FBXO11 (IntAct/BioGRID) [PMID 35384245]; FBXW11 (IntAct/BioGRID) [PMID 35384245]; FHL3 (IntAct/BioGRID) [PMID 35384245]; FMR1 (IntAct/BioGRID) [PMID 35384245]; FXR2 (IntAct/BioGRID) [PMID 35384245]; GCC2 (IntAct/BioGRID) [PMID 35384245].
AATK interacts with GGA3 (IntAct/BioGRID) [PMID 35384245]; GOLGA2 (IntAct/BioGRID) [PMID 35384245]; GRWD1 (IntAct/BioGRID) [PMID 35384245]; HOOK1 (IntAct/BioGRID) [PMID 35384245]; HSP90AA1 (IntAct/BioGRID) [PMID 35384245]; HSPA1A (BioGRID) [PMID 35384245]; HSPA1B (BioGRID) [PMID 35384245]; HSPA4L (IntAct/BioGRID) [PMID 35384245]; HSPA7 (BioGRID) [PMID 35384245]; HSPB1 (IntAct/BioGRID) [PMID 25852190]; HSPH1 (IntAct/BioGRID) [PMID 35384245]; HYOU1 (IntAct/BioGRID) [PMID 35384245]; ILKAP (IntAct/BioGRID) [PMID 28065597]; ITSN1 (IntAct/BioGRID) [PMID 35384245]; ITSN2 (IntAct/BioGRID) [PMID 35384245]; KARS1 (IntAct/BioGRID) [PMID 35384245]; KIF14 (IntAct/BioGRID) [PMID 35384245]; KIF5C (IntAct/BioGRID) [PMID 35384245]; KLC2 (IntAct/BioGRID) [PMID 35384245]; LRBA (IntAct/BioGRID) [PMID 35384245]; MAP3K7 (IntAct/BioGRID) [PMID 35384245]; MICALL1 (IntAct/BioGRID) [PMID 35384245]; MRPS5 (IntAct/BioGRID) [PMID 35384245]; MRTO4 (IntAct/BioGRID) [PMID 35384245]; MSN (IntAct/BioGRID) [PMID 35384245].
AATK interacts with MTMR10 (IntAct/BioGRID) [PMID 28065597]; MTMR6 (IntAct/BioGRID) [PMID 28065597]; MTMR8 (IntAct/BioGRID) [PMID 28065597]; MTMR9 (IntAct/BioGRID) [PMID 28065597]; NBEA (IntAct/BioGRID) [PMID 35384245]; NCK1 (IntAct/BioGRID) [PMID 35384245]; NDUFA4 (IntAct/BioGRID) [PMID 35384245]; NEDD1 (IntAct/BioGRID) [PMID 35384245]; NTPCR (IntAct/BioGRID) [PMID 35384245]; NUP93 (IntAct/BioGRID) [PMID 35384245]; OXSR1 (IntAct/BioGRID) [PMID 35384245]; P4HA1 (IntAct/BioGRID) [PMID 25852190, 35384245]; PAFAH1B1 (IntAct/BioGRID) [PMID 35384245]; PDCL3 (IntAct/BioGRID) [PMID 35384245]; PDIA4 (IntAct/BioGRID) [PMID 35384245]; PFKP (IntAct/BioGRID) [PMID 35384245]; PNP (IntAct/BioGRID) [PMID 35384245]; PPM1A (IntAct/BioGRID) [PMID 28065597]; PPM1B (IntAct/BioGRID) [PMID 28065597]; PPM1F (IntAct/BioGRID) [PMID 28065597]; PPM1K (IntAct/BioGRID) [PMID 28065597]; PPM1M (IntAct/BioGRID) [PMID 28065597]; PPP1CA (IntAct/BioGRID) [PMID 22321011, 25852190, 28065597]; PPP1CB (IntAct/BioGRID) [PMID 28065597, 35384245]; PPP1CC (IntAct/BioGRID) [PMID 23080069, 25852190, 28065597, 35384245].
AATK interacts with PPP1R11 (IntAct/BioGRID) [PMID 35384245]; PPP1R2 (IntAct/BioGRID) [PMID 35384245]; PPP1R7 (IntAct/BioGRID) [PMID 35384245]; PPP1R8 (IntAct/BioGRID) [PMID 35384245]; PPP1R9A (IntAct/BioGRID) [PMID 35384245]; PPP1R9B (IntAct/BioGRID) [PMID 35384245]; PPP3CA (IntAct/BioGRID) [PMID 28065597]; PPP3CB (IntAct/BioGRID) [PMID 28065597]; PRKDC (IntAct/BioGRID) [PMID 35384245]; PSTPIP2 (IntAct/BioGRID) [PMID 35384245]; PTEN (IntAct/BioGRID) [PMID 28065597]; PTPDC1 (IntAct/BioGRID) [PMID 28065597]; PTPN11 (IntAct/BioGRID) [PMID 28065597]; PTPN12 (IntAct/BioGRID) [PMID 28065597]; PTPN18 (IntAct/BioGRID) [PMID 28065597]; PTPN20 (BioGRID) [PMID 28065597]; PTPN6 (IntAct/BioGRID) [PMID 28065597]; PTPN7 (IntAct/BioGRID) [PMID 28065597]; PTPRR (IntAct/BioGRID) [PMID 28065597]; PXN (IntAct/BioGRID) [PMID 35384245]; QARS1 (IntAct/BioGRID) [PMID 35384245]; RAB11FIP1 (IntAct/BioGRID) [PMID 35384245]; RAB11FIP5 (IntAct/BioGRID) [PMID 35384245]; RABEP1 (IntAct/BioGRID) [PMID 35384245]; RABGAP1 (IntAct/BioGRID) [PMID 35384245].
AATK interacts with RABL6 (IntAct/BioGRID) [PMID 35384245]; RALBP1 (IntAct/BioGRID) [PMID 35384245]; RALGAPA1 (IntAct/BioGRID) [PMID 35384245]; RBM14 (IntAct/BioGRID) [PMID 35384245]; RCN1 (IntAct/BioGRID) [PMID 25852190]; RDX (IntAct/BioGRID) [PMID 35384245]; RELCH (IntAct/BioGRID) [PMID 35384245]; RHOT2 (IntAct/BioGRID) [PMID 35384245]; RINL (IntAct/BioGRID) [PMID 35384245]; RSL1D1 (IntAct/BioGRID) [PMID 35384245]; SBDS (IntAct/BioGRID) [PMID 35384245]; SBF1 (IntAct/BioGRID) [PMID 28065597]; SEC31A (IntAct/BioGRID) [PMID 35384245]; SERPINH1 (IntAct/BioGRID) [PMID 35384245]; SH3KBP1 (IntAct/BioGRID) [PMID 35384245]; SLC25A1 (IntAct/BioGRID) [PMID 25852190]; SLC25A10 (IntAct/BioGRID) [PMID 35384245]; SLC25A11 (IntAct/BioGRID) [PMID 25852190, 35384245]; SLC25A12 (IntAct/BioGRID) [PMID 25852190]; SLC25A13 (IntAct/BioGRID) [PMID 25852190]; SLC25A22 (IntAct/BioGRID) [PMID 25852190]; SLC25A3 (IntAct/BioGRID) [PMID 35384245]; SMARCA5 (IntAct/BioGRID) [PMID 35384245]; SSR4 (IntAct/BioGRID) [PMID 25852190]; STK39 (IntAct/BioGRID) [PMID 14563843, 35384245].
AATK interacts with STYX (IntAct/BioGRID) [PMID 28065597]; SYAP1 (IntAct/BioGRID) [PMID 35384245]; SYNRG (IntAct/BioGRID) [PMID 35384245]; TAB1 (IntAct/BioGRID) [PMID 28065597, 35384245]; TEPSIN (IntAct/BioGRID) [PMID 32296183]; TIMM44 (IntAct/BioGRID) [PMID 35384245]; TNIP1 (IntAct/BioGRID) [PMID 35384245]; TOP3B (BioGRID) [PMID 35748872]; TP53 (IntAct/BioGRID) [PMID 35384245]; TPTE2 (IntAct/BioGRID) [PMID 28065597]; TRAPPC10 (IntAct/BioGRID) [PMID 35384245]; TRAPPC4 (IntAct/BioGRID) [PMID 35384245]; TRAPPC5 (IntAct/BioGRID) [PMID 35384245]; TRAPPC9 (IntAct/BioGRID) [PMID 35384245]; TRIP11 (IntAct/BioGRID) [PMID 35384245]; UBE2N (IntAct/BioGRID) [PMID 35384245]; WASHC2A (IntAct/BioGRID) [PMID 35384245]; WASHC4 (IntAct/BioGRID) [PMID 35384245]; WASHC5 (IntAct/BioGRID) [PMID 35384245]; WDCP (IntAct/BioGRID) [PMID 35384245]; ZFYVE16 (IntAct/BioGRID) [PMID 35384245].